Klf6 (Kruppel-like transcription factor 6)
Mus musculus, TFLink, small- and large-scale evidence

Targets (217):
Gjd3, Tpd52l1, Nrbp1, Mrgprb1, Cpne4, Srgap2, Hmgb1, Ank3, Myt1, Tfec, Nedd4, Rps27a, Ddx59, Prmt3, Cspp1, Fgb, Or4a74, Cep170, Arf2, Or6b9, Erlec1, Zfp110, Gnptab, Dipk2b, Arid4b,
Acsm3, Hfm1, Borcs6, Pcgf3, Sppl3, Tenm3, Gm12353, Zfp825, Tmem87b, Helq, Phip, Or6c76b, Elovl7, Tex14, Prrt2, Map3k7, Ophn1, Mideas, Agtr2, Dnah12, Aldh9a1, Slc40a1, Mpdz, Alpl, Nobox,
Ezh2, Adamts17, Kcnj16, Adcy2, Tmem165, Efr3a, Rbm33, Foxp1, Ibsp, Uqcrc1, Sdr9c7, Pagr1a, Nceh1, Cd200r4, Rit2, Casp4, Ttll5, Efcab9, Mbnl3, Cdon, Or5ak25, Or5k1, Ociad1, Svopl, Nagk,
Sema4d, Rnpc3, Gm17332, Commd1b, Tnnt1, Adam29, Slc9b1, Keap1, Cnpy4, Chd8, Cbs, Lrp1, Strn4, Cfh, Ubap2, Rpia, Cd164, Accsl, Cdh7, Ugp2, Plp1, Aste1, Vmn1r24, Gm10719, Klhl6,
Or8b55, Pex1, Vmn2r27, Ddb2, Etaa1, Elk3, Pla2g2d, Ash1l, Ccdc170, Or5d46, Tas2r109, Zfp609, Maml2, Ergic2, Prox1, Fat2, Entrep2, Ripk3, Phykpl, Plscr1, Rasa3, Astl, Cmbl, Cip2a, Map4,
Bst1, Itpka, Bricd5, B3glct, Vmn1r224, Kif2a, Zfp53, Ighv3-6, Or14c41, Slc25a12, Mapk10, Lrrc4c, Prss46, Pttg1, Tob2, Ntm, Wdr17, Adgrl1, Serpinh1, S100a8, Sel1l3, Pomt1, Zfp267, Or8g2b, Or7e173,
Cntln, Pls1, Gm10720, Natd1, Commd1, Dlc1, Cacnb2, Vmn2r71, Osbpl8, Rpl24, Or14c46, Or6c3b, Rangap1, Parp11, Eml5, Or8b51, Pknox1, Dydc2, Or5d38, Clec4a2, V1rd18, Commd8, Uspl1, Pak3, Acsm1,
Ralgapa2, Asah1, Atp5po, Taf6, Cldn23, Eda, Ints12, Or2y1f, Arap1, Usp22, Ighv1-42, Zfp207, Nrk, Kirrel3, Kazn, Traj3, Ptdss2, Spmip7, Trim6, Vmn2r59, Nup88, Hnrnph3, Rgs1, D3Ertd751e, Psmd6,
Nutm1, Or6c70, Cdkn1a, Hook1, Enpp5, Zfp961, Akp3, Ppfibp1, Wars2, Asb2, Efcab7, Tpr, Gm10717, Cep135, Trbc1, Adcy1, Exoc4
